# sister kinetochore dissociation in meiotic metaphase I, normal chromosome segregation in meiosis I, and sister chromatid non-disjunction in meiosis II

Organism: Schizosaccharomyces pombe
Source: PomBase single-locus phenotype annotations

A physical cellular phenotype in which sister kinetochores separate during the first meiotic nuclear division, homologous chromosomes undergo normal reductional division, but sister chromatids divide unequally in meiosis II. Normally sister kinetochores remain together until meiosis II.  Normally sister kinetochores remain together until meiosis II.

Genes whose perturbation gives this phenotype (10):
- rec11 (meiotic cohesin complex STAG protein Rec11): rec11delta (deletion, microscopy) PMID:21920317
- bub1 (protein kinase Bub1): bub1-K762M (amino_acid_mutation, Not assayed or wild type, microscopy) PMID:16360688; bub1delta (deletion, microscopy) PMID:16360688
- sgo1 (shugoshin Sgo1): sgo1delta (deletion, microscopy) PMID:28497540; sgo1delta (deletion, microscopy) PMID:21920317
- bub3 (mitotic spindle checkpoint WD repeat protein Bub3): bub3delta (deletion, microscopy) PMID:16360688
- moa1 (meikin): moa1delta (deletion, microscopy) PMID:28497540; moa1-T101A (amino_acid_mutation, Not assayed or wild type, microscopy) PMID:28497540
- ark1 (aurora kinase): ark1-as3 (amino_acid_mutation, Not assayed or wild type, microscopy) PMID:21920317
- rec7 (meiotic recombination protein Rec7): rec7delta (deletion, microscopy) PMID:21920317
- mph1 (dual-specificity protein kinase Mph1): mph1delta (deletion, microscopy) PMID:16360688
- rec12 (DNA topoisomerase type II (DSB-forming) Rec12/Spo11): rec12-Y98F (amino_acid_mutation, Not assayed or wild type, microscopy) PMID:21920317; rec12delta (deletion, microscopy) PMID:21920317
- hta1 (histone H2A alpha): hta1-K119D (amino_acid_mutation, Not assayed or wild type, microscopy) PMID:29769606

Identifier: FYPO:0005633
Synonyms: abnormal chromosome segregation during first meiotic nuclear division with premature sister kinetochore separation, reductional chromosome separation, and unequal sister chromatid division; abnormal chromosome segregation during meiosis I with premature sister kinetochore separation, reductional chromosome separation, and unequal sister chromatid division; precocious centromeric dissociation during meiosis I and normal chromosome division in meiosis I, and unequal sister chromatid segregation in meiosis II; premature sister kinetochore separation and normal chromosome disjunction in meiosis I, and unequal sister chromatid disjunction in meiosis II
Parent terms: is a sister chromatid nondisjunction at meiosis II; is a sister kinetochore dissociation in meiotic metaphase I
